Organism: Homo sapiens
Source: Probes & Drugs

Targets (5):
- GAA (alpha glucosidase): biochemical pActivity 6.6
- KMT2A (lysine methyltransferase 2A): biochemical pActivity 4.65
- MEN1 (menin 1): biochemical pActivity 4.65
- POLB (DNA polymerase beta): biochemical pActivity 4.4
- RECQL (RecQ like helicase): biochemical pActivity 4.4

Compound: PD229496
